# PMC2992967__F2

Organism: Homo sapiens
Source: Harmonizome dataset PFOCR Pathway Figure Associations 2024
Set type: pathway
Association: protein-pathway associations extracted from figures in published literature
Measurement: association by literature curation

Sonic hedgehog (SHH) pathway (Pathway Figure Optical Character Recognition, )

Genes (12):
BAMBI, GLI2, GLI3, HES1, IGFBP2, MYC, PTCH1, SFRP1, SFRP2, SHH, SMO, SUFU

Study: PMC2992967
Link: https://pfocr.wikipathways.org/figures/PMC2992967__F2.html
